microRNA set: positive regulation of DNA topoisomerase (ATP-hydrolyzing) activity (GO:2000373)
Species: Homo sapiens
Database: miEAA, GO Annotations indirect mature

microRNAs (203):
hsa-let-7a-3p, hsa-let-7a-5p, hsa-let-7b-3p, hsa-let-7b-5p, hsa-let-7c-3p, hsa-let-7c-5p, hsa-let-7f-1-3p, hsa-let-7f-2-3p, hsa-miR-1-3p, hsa-miR-101-3p, hsa-miR-10a-5p, hsa-miR-10b-5p, hsa-miR-1185-1-3p, hsa-miR-1185-2-3p, hsa-miR-1224-5p, hsa-miR-1233-5p, hsa-miR-124-3p, hsa-miR-1245b-3p, hsa-miR-125a-3p, hsa-miR-1267, hsa-miR-1270, hsa-miR-1288-5p, hsa-miR-129-5p, hsa-miR-1295b-3p, hsa-miR-1304-5p,
hsa-miR-130b-5p, hsa-miR-132-3p, hsa-miR-144-3p, hsa-miR-146a-5p, hsa-miR-146b-5p, hsa-miR-149-5p, hsa-miR-15a-3p, hsa-miR-16-1-3p, hsa-miR-17-5p, hsa-miR-186-5p, hsa-miR-18a-3p, hsa-miR-190a-3p, hsa-miR-191-5p, hsa-miR-198, hsa-miR-19a-3p, hsa-miR-19b-3p, hsa-miR-203b-3p, hsa-miR-2113, hsa-miR-2117, hsa-miR-221-3p, hsa-miR-2467-3p, hsa-miR-25-3p, hsa-miR-26a-1-3p, hsa-miR-26a-2-3p, hsa-miR-26a-5p,
hsa-miR-27b-3p, hsa-miR-30a-3p, hsa-miR-30a-5p, hsa-miR-30b-5p, hsa-miR-30c-1-3p, hsa-miR-30c-2-3p, hsa-miR-30c-5p, hsa-miR-30d-3p, hsa-miR-30d-5p, hsa-miR-30e-3p, hsa-miR-30e-5p, hsa-miR-3121-3p, hsa-miR-3133, hsa-miR-3150b-3p, hsa-miR-3154, hsa-miR-3163, hsa-miR-3164, hsa-miR-3183, hsa-miR-320e, hsa-miR-329-5p, hsa-miR-33a-3p, hsa-miR-34a-3p, hsa-miR-34a-5p, hsa-miR-3611, hsa-miR-3613-3p,
hsa-miR-3662, hsa-miR-3668, hsa-miR-367-5p, hsa-miR-3678-3p, hsa-miR-377-5p, hsa-miR-378a-5p, hsa-miR-3915, hsa-miR-3924, hsa-miR-3934-5p, hsa-miR-3942-3p, hsa-miR-3945, hsa-miR-410-3p, hsa-miR-4265, hsa-miR-4277, hsa-miR-4296, hsa-miR-431-5p, hsa-miR-4322, hsa-miR-4326, hsa-miR-4421, hsa-miR-4434, hsa-miR-4516, hsa-miR-4531, hsa-miR-4536-3p, hsa-miR-4635, hsa-miR-4648,
hsa-miR-4654, hsa-miR-4663, hsa-miR-4680-5p, hsa-miR-4689, hsa-miR-4717-5p, hsa-miR-4723-3p, hsa-miR-4728-3p, hsa-miR-4753-3p, hsa-miR-4757-5p, hsa-miR-4761-3p, hsa-miR-4762-5p, hsa-miR-4769-5p, hsa-miR-4784, hsa-miR-4789-5p, hsa-miR-493-3p, hsa-miR-5007-3p, hsa-miR-501-5p, hsa-miR-5010-3p, hsa-miR-5011-5p, hsa-miR-505-3p, hsa-miR-506-5p, hsa-miR-5094, hsa-miR-5100, hsa-miR-517a-3p, hsa-miR-517b-3p,
hsa-miR-517c-3p, hsa-miR-526b-5p, hsa-miR-539-5p, hsa-miR-548ae-3p, hsa-miR-548aj-3p, hsa-miR-548aq-3p, hsa-miR-548av-3p, hsa-miR-548c-3p, hsa-miR-548g-3p, hsa-miR-548x-3p, hsa-miR-551b-5p, hsa-miR-5683, hsa-miR-5689, hsa-miR-5692a, hsa-miR-5699-3p, hsa-miR-5701, hsa-miR-5703, hsa-miR-5704, hsa-miR-574-5p, hsa-miR-577, hsa-miR-578, hsa-miR-584-3p, hsa-miR-597-3p, hsa-miR-6086, hsa-miR-615-3p,
hsa-miR-620, hsa-miR-627-3p, hsa-miR-628-5p, hsa-miR-640, hsa-miR-642a-3p, hsa-miR-642b-3p, hsa-miR-6505-3p, hsa-miR-655-5p, hsa-miR-6730-3p, hsa-miR-6731-3p, hsa-miR-6731-5p, hsa-miR-6732-3p, hsa-miR-6744-3p, hsa-miR-6759-5p, hsa-miR-6769b-3p, hsa-miR-6770-5p, hsa-miR-6778-5p, hsa-miR-6780a-3p, hsa-miR-6788-5p, hsa-miR-6790-3p, hsa-miR-6796-5p, hsa-miR-6809-3p, hsa-miR-6817-3p, hsa-miR-6820-3p, hsa-miR-6821-3p,
hsa-miR-6835-3p, hsa-miR-6858-5p, hsa-miR-6867-5p, hsa-miR-6873-3p, hsa-miR-6878-3p, hsa-miR-6878-5p, hsa-miR-6881-3p, hsa-miR-6888-5p, hsa-miR-7-5p, hsa-miR-7110-3p, hsa-miR-7111-3p, hsa-miR-7158-3p, hsa-miR-7159-3p, hsa-miR-7160-5p, hsa-miR-7162-3p, hsa-miR-764, hsa-miR-7850-5p, hsa-miR-7855-5p, hsa-miR-8055, hsa-miR-8077, hsa-miR-8085, hsa-miR-888-3p, hsa-miR-892c-5p, hsa-miR-9-5p, hsa-miR-93-3p,
hsa-miR-942-3p, hsa-miR-98-3p, hsa-miR-99a-5p
